# Focal motor status epilepticus

Organism: Homo sapiens
Source: Human Phenotype Ontology gene annotations

Status epilepticus with focal motor signs originating within networks limited to one hemisphere. Involves musculature in any form. The motor event could consist of an increase (positive) or decrease (negative) in muscle contraction to produce a movement.

Genes with this phenotype in their diseases (6):
- MAST3 (microtubule associated serine/threonine kinase 3): developmental and epileptic encephalopathy 108 (OMIM:620115, 1/11)
- SLC38A3 (solute carrier family 38 member 3): developmental and epileptic encephalopathy 102 (OMIM:619881, 1/8)
- PDE2A (phosphodiesterase 2A): intellectual developmental disorder with paroxysmal dyskinesia or seizures (OMIM:619150, 1/3)
- RNU6ATAC (RNA, U6atac small nuclear): Mendez-Johnson immunoneurologic syndrome (OMIM:621585, 1/1)
- BRAT1 (BRCA1 associated ATM activator 1): neonatal-onset encephalopathy with rigidity and seizures (OMIM:614498, 1/2)
- PDSS2 (decaprenyl diphosphate synthase subunit 2): coenzyme Q10 deficiency, primary, 3 (OMIM:614652, 1/1)

Further genes annotated to more specific terms (13):
POLG, GABRA1, GABRG2, DNM1L, PCDH19, SCN2A, TWNK, TEFM, SCN1A, COQ8A, SCN9A, MRM2, SCN1B

Identifier: HP:0032663
Parent terms: is a Status epilepticus with prominent motor symptoms
Child terms with annotated genes: Epilepsia partialis continua (13)
